meiotic spindle midzone assembly
Canis lupus familiaris, Gene Ontology annotations

The formation of the spindle midzone, the area in the center of the spindle where the spindle microtubules from opposite poles overlap, as a part of the process of meiosis.

Identifier: GO:0051257
Synonyms: meiotic spindle midzone biogenesis; meiotic spindle midzone biosynthesis; meiotic spindle midzone formation; spindle midzone assembly involved in meiosis; spindle midzone biogenesis involved in meiosis; spindle midzone biosynthesis involved in meiosis
Parent terms: is a spindle midzone assembly; is a meiotic cell cycle process; part of meiotic nuclear division
Aspect: biological process
Evidence codes: IBA biological aspect of ancestor; IEA electronic annotation

Genes annotated directly (1):
- INCENP (inner centromere protein): involved in, IBA; IEA
